Organism: Homo sapiens
Source: GTRD 20.06 (part 2 of 6)
Method: at least one ChIP-seq meta-cluster of the factor in the promoter, -1000 to +100 bp from the transcription start site

Bound genes, continued:
GLI2, MCM8-AS1, GRPEL1, CTCF, NFKB1, IQCH-AS1, CD200, DESI2, TYW3, TBXAS1, LMO3, SLC44A1, DRC10, ENSG00000234685, ZNF595, SDE2, TMA7, SLC35F2, MIR193A, ELFN2, SLC41A3, TTLL9, NBPF19, TBK1, ZBTB11-AS1,
HNRNPC, SLC9A6, TDP1, FSD1L, CDC42SE2, HLF, ENSG00000257800, GALC, ENSG00000273179, PAQR5-DT, H2BC13, AC003101.2, POLR3B, RFT1, MAGED1, RNU6-140P, C7orf57, LUARIS, ENSG00000268858, LINC01635, FOXO1B, VWA1, YAP1, DNAI3, SLC50A1,
SYTL2, ATP2A1-AS1, PCGF1, TEAD2, DBP, ZNF213, SOWAHC, AC005614.1, NSMCE1-DT, PTK2, RBM12B-DT, MAVS, TMEM169, BRK1, ZPLD2P, HEY2, AC093074.1, SCYL1, SPDL1, CNOT3, CAMK2N1, N4BP2, DDX59, FASN, MIR4733,
TUBE1, CTTNBP2, NUDT16L2P, NABP1, CIMAP1C, R3HDM1, NSG1, DHRS4-AS1, KCTD16, THNSL1, LCP1, DHX58, SDHAF1, NIFK, SNRNP70, BPGM, ABI1, AC007993.2, USF1, RASSF1, SPSB1, HPCAL4, FOXN2, CCDC170, PTGR3,
POLA2, CROCC, IRS4, VRK3, ENSG00000281311, FBXO45, ENSG00000229989, RSU1, DYNC2LI1, TCL1B, MAGEB1, SMAGP, GTSE1-DT, MT1X, NDST1, AFF4, ASF1B, LINC02202, NPTXR, DNAJC9, LINC02193, SCN9A, CD6, SPIRE1, LINC01354,
SLC25A29, TMEM43, GAS1, ITGA2, YME1L1, CXCL12, RRS1-DT, AL449423.1, ITM2C, SNX21, MND1, DDX52, WWOX, GTF3A, SCNN1D, BUB3, LRFN2, SELENOW, STK16, DUSP28, PKD2L2, GTF2IRD1, NSMCE3, AKAP1, NSUN5P2,
LMBRD2, RPS5, ENSG00000203414, C6orf47, SPIN4, ECD, MRPL16, RGS16, G0S2, ZFPM1, RABGAP1L-DT, ADAM10, ZMIZ1, ENSG00000176124, ANKRD62, UNC79, LOC105369147, GATA3-AS1, TIAM2, CACYBP, AIF1, PLGRKT, ISCU, NDUFA11, KBTBD11-OT1,
SGPP1, PEPD, HACL1, JADE1, HBP1, CRY2, CEP120, NRDE2, MIR193B, ENSG00000277013, GIT1, CLCN5, HK2-DT, ATP11A, MNX1, ZBED6, LINC01275, ZMYND11, DDAH1, ENSG00000249846, LOC100128059, POLR2I, AL161729.1, CDKN2B-AS1, DGKK,
CPT1B, EP400, MTA1, POU4F1, NAMPT-AS1, LIPE, MAGI2-AS3, ELOVL3, SYNGR3, TGFB3, ZMYM2, DEF6, AC087164.1, AC138393.3, IRAK1BP1, PSMB4, RBM12, SBF1, ORC3, AC114956.3, S100A10, SND1, POLE4, LOC124901499, PTH1R,
CAB39L, KCNH4, ENSG00000240875, CDKN3, MKNK2, MAPK9, NAPA, HIF1A, AC246785.3, AC013394.1, SULT1A2, PDE1C, ANAPC10, ZNF576, IFT54, ENSG00000271741, SFI1, SRFBP1, ENSG00000258404, ENSG00000225398, ARMC8, ENSG00000280367, ENSG00000278922, FHIP2B, METTL13,
GNPAT, C8orf58, PES1, SPR, RBBP4, AC016027.1, ZFP28, ENSG00000260007, STOX2, KDM6A, DTNBP1, LMNB1-DT, RPL34, PPP3CB, PRR11, APTX, AC087521.3, VLDLR-AS1, POU2AF3, MTREX, YIPF4, PAQR5, ENSG00000232104, WIZ, MAP7D1,
LYRM1, KIRREL2, TECPR2, AC005586.2, TUBA4B, ENSG00000229582, ENSG00000241353, GHR, SEC22A, BBS2, SSH3, LRRIQ3, WDTC1, ENSG00000232063, TET1, ENSG00000255507, UBA3, IRF5, MOSPD3, ENKUR, PRDX4, ABCA11P, NDEL1, HYKK, P4HA3-AS1,
AC015712.1, UBE2J1, MIR34C, PPFIA1, TPCN1, SPSB3, RDH10, LYST, LYRM2, PKIA, ATG4D, RNA5S11, SRM, NKILA, MAT1A, MORN3, TCEAL3, LOC107985535, ATXN1, ENSG00000278400, SNAI2, H2BC8, RGS19, RN7SL178P, ATP5MFP1,
TBX5, PXDN, SH3RF3, EXOC1, DNAJC27, RPL35A, NRARP, PCGF6, IL15, LINC01872, GTSE1, PSORS1C1, DUSP9, PUS7, CCL28, SLC25A36, NACC2, LINC02722, SOD2, C19orf33, AC080188.1, CFL2, ENSG00000148362, KAT2A, G2E3,
ENSG00000260281, SLC35E3, LINC00863, UNC50, SNX5, FAM53A, DACT3-AS1, SYCP2L, AF106564.1, RASSF8-AS1, RIPOR2, PPP1R15B, MARCHF6-DT, DCTN2, RNA5SP74, RABL2A, HYAL1, EGLN2, TMEM87B, ZNF169, AKIRIN2, AC019257.2, RNU1-6P, KCTD20, TMEM18,
H3C8, RAD1, TBC1D31, ENSG00000276805, SPTB, ENSG00000279265, POLB, RCCD1, ZNF32, PSMB2, SERPINF2, ZDHHC22, AC099524.1, LEKR1, TRAF5, ZNF239, ULK2, ENSG00000234518, EDN3, THOC3, TSPAN14, APC2, YAP1-DT, ENSG00000236008, DPYSL4,
VPS29, FAM114A1, LOC100506235, ENSG00000225727, NQO1, LOC101927993, PM20D2, FRG1HP, CD274, ENSG00000234336, BCL3, ENSG00000260602, SLC25A4, PRPF3, ARPC4-TTLL3, RUVBL1, ZSCAN9, ENSG00000262560, SMG1, C3orf85, MT1G, RNF123, ENSG00000234928, PPP1R12A-AS1, ENSG00000262633,
CTNNA3, CSF2, AC138932.2, PTGER4, CCDC34, YEATS2, AC009961.1, MARS2, PARVA, SATB1, PLPP6, SYPL2, ADPRH, SLC40A1, MBL1P, FO704657.1, LRTM2, LINC00471, MGMT, GPR19, LOC100421646, MYL3, FUBP1, MRPS18C, ELN-AS1,
SDC1, CYP21A2, C19orf84, TSSK3, PRDM5, ACP7, BAIAP2L1, NRSN2, FAM47E-STBD1, CPSF4, TBL1XR1, PPM1K-DT, GET1, DHRS1, VPS13C, MVP, ZNF558, ALDH1L2, PGAP4, MIER2, CCDC122, PMS2CL, RBMS3, BCL10, GINS3,
ADAM15, TXNL4B, NPEPPSP1, ENSG00000261242, KLHL24, RNF19A, ENSG00000267751, MIDEAS, AC132872.1, UQCRC2, GMDS, ZNF56P, OPN4, GLS2, ENSG00000223473, UROS, FPGS, ODAD3, MIR148B, PTOV1, MEIS1, RTL8B, BOP1, POLDIP3, STMN1,
BCAR1, POT1, HUS1, DEDD, CBR1, ZNF587, CLPTM1L, ENSG00000255835, ENSG00000226933, TDH, THUMPD3, ENSG00000271849, VCP, AC068724.1, AL162713.1, CACTIN, ARFGAP3, ZNF48, TRIM52, SNORD18A, UBOX5, FASTKD5, GIMAP5, ENSG00000278953, STXBP2,
ROCK1, RN7SL3, ZNF148, TRAK1, TMEM65, PCTP, RYR2, B4GALT5, WNT9B, USP21, RACK1, BTNL9, PHOSPHO1, FLI1, PIP4K2C, LINC02130, AP2A2, TMEM106C, TEX38, PRPF31, PPCDC, ENSG00000244513, GPLD1, AC139493.2, ILRUN-AS1,
RAB5IF, ZNF280D, ARAF, RNF39, DHX15, AC104985.2, FKBP5, MID1IP1, OTOA, PCYOX1L, GOLM1, ARMC6, ZNF276, NOC4L, LINC02846, CDR2L, FMNL3, LHPP, TMEM38B, ALYREF, NOMO1, NUDT15, C9orf78, MAGEB2, FGF12,
FARS2, CEP83-DT, NDUFC2-KCTD14, SLC25A5-AS1, CLTA, ZGPAT, TMEM14C, ZFP14, DRC8, RAB11FIP5, ENSG00000259130, TYW2, ENSG00000259609, DUSP7, PRKG2, AMMECR1L, NRXN3, ABHD8, LTBR, MED9, PRNP, TMEM33, SNORD54, JADE3, NDUFAF5,
MLLT1, DDX42, VPS37A, OBP2B, ENSG00000231793, ENSG00000242797, DBNDD2, RBM12B, LDLRAD3, SERPINB5, ZNF529-AS1, RIPOR1, H1-10, ENSG00000228358, MAFB, ZNF542P, BCKDK, PIK3C3, ZBTB25, SH3RF1, ENSG00000259712, FEN1, MIR9-1, ENSG00000254271, ULK3,
TBCEL, ADGRA3P1, ENSG00000259943, RPS6KA5, TRMT10B, ENSG00000264431, SSC5D, TMEM18-DT, PIK3CB, AL359710.1, RNA5S12, PCSK1, ENSG00000241439, ZNF441, SERTAD3-AS1, MIR3665, ARID4A, SSNA1, ZSWIM5, SPECC1, ENSG00000230570, B3GNT8, QRICH1, ENSG00000280040, FAM186B,
ENSG00000226200, NF2, HYLS1, TMC6, EDEM3, MARCHF4, METTL15, ACER2, SCRN2, RCL1, ADTRP, USP38, AUNIP, AC005786.2, SLC1A4, TINCR, BTG3, PRDX5, CYP39A1, ENSG00000283143, MIR4251, TSPAN17, TMEM17, BCRP2, RN7SL371P,
ZNF682, DNAAF19, AC044849.1, SURF4, ENSG00000279742, BAD, MPV17L2, THAP11, OCA2, HLA-F, TSPAN7, FSIP1, PIGF, AC009950.1, VPS9D1-AS1, CEP44, LOC102724023, CIMAP3, CAND1, AFG2B, ADD3-AS1, PCSK9, RASAL1, SEPTIN7-DT, CROT,
ENOX1, ADGRL2, NUS1, THAP7, CCN5, RPL41, ENSG00000280265, AFG3L2, MACROD2, XPR1, ENSG00000238287, NEDD4, SF3A3, RPS13, KCNN3, TPPP, PSEN1, DPH5, FAN1, METTL5, FAM78A, LOH12CR2, GGCT, PARP9, ENSG00000248993,
AD000671.3, SEMA3B, DCAF11, R3HDM4, AL136172.1, DLX5, HLA-E, IQGAP2, RARG, BPNT2, IPO4, C12orf60, AC027243.1, ENSG00000275115, RAB17-DT, AC018358.1, CABYR, BCOR, SDR42E1, FAM9B, AC008825.1, BAG5, ENSG00000262481, CA2, HERC5,
MMP15, MAPK10, RPS6KA2, KBTBD8, RRN3, CHRAC1, ENSG00000271991, RUFY1, ZBED2, NCOA4, ILK, ALG9, GAB1, REV1, TMEM248, FAM20C, EIF3M, PALS2, LRRC43, SHPK, RPL7L1, ZBED5-AS1, SEZ6L2, METTL1, MIPEP,
GNA12, ENSG00000278144, ENSG00000275645, SENP2, WDR45B, EIF2D, NHERF1, LINC02226, RNF217, C3orf18, KIFC1, ENSG00000279877, TRGV7, ZNF44, MIA3, CHRNA3, KIF4B, RBL2, GDF15, DPYSL2, CCDC33, RPS15AP5, PELP1-DT, AC020928.2, SEPTIN10,
FAM221A, FN3KRP, IL1R1, PFN1, DHODH, LINC01431, AC006115.1, CALM1, ISCA2, PROCA1, MIR4795, ZNF774, ENSG00000279988, ALDH3B1, SANBR, SH3PXD2B, ANKRD13A, PCDHGB4, SIX3-AS1, AMBRA1, MT1E, GLP2R, COMMD3-BMI1, USP34-DT, OVOL1,
FBXO6, ENSG00000256950, MITD1, LOC101927557, AC005519.1, SLC37A3, TRAPPC13, NR2F2, SAMD11, C1orf198, ERCC1, FRMPD1, CACNA1G, ADGRG3, CYC1, ENSG00000283635, TBP, MIAT, ENSG00000244358, PITHD1, COPS5, ENSG00000239445, LOC124902453, SSBP3P5, KDM1B,
MIR4536-1, RPS21, SP7, ENSG00000268797, MBOAT7, DPPA3P6, IFT57, SLC29A3, GALNT7-DT, RPL7P23, PPP1R14B, FRMPD2, SUV39H1, ORMDL3, SPCS2, AL157371.1, BCL2L1, LNC-LBCS, AC142472.1, LPCAT4, HS3ST1, ATP5F1B, MGST1, ZNF436, AKT1S1,
FNTA, RN7SL52P, MIR3680-1, KLHL35, ENSG00000227398, GTF2E2, TSPYL5, A1BG, ENSG00000267475, WEE1, RNF7, TMEM260, STON2, EGLN1, CDK1, ADAP2, SLC2A5, MAT2A, SPOUT1, MCM10, ZNF248, SRSF12, IFIT5, RNU1-19P, XAGE3,
ST13, KLHL31, TARDBP, NUTF2, PFKFB3-AS1, MFF, AC241644.3, PAXIP1, RNA5SP146, POMT2, LOC390332, ENSG00000279035, ENSG00000249116, ALDH1A3-AS1, TBC1D32, ENSG00000215790, WT1-AS, CDK3, STK38, IPO9-AS1, SNHG21, IBA57-DT, DCLK1, FBN2, GBA2,
CFAP46, ARHGAP25, AL365436.2, PHETA1, CEP41, FCRLA, BTG4, LRRC57, CT75, AC016773.1, TSN, EFCAB7, CDC26, ST8SIA1, ENSG00000233008, SLC22A5, TMED3, TSNAX-DT, ASZ1, ENSG00000254027, SIPA1L3, CSNK2A1, FAM220A, ENSG00000255992, ENSG00000228111,
PPM1A, EFNB2, GPN2, AL022313.2, LNPEP, MAPK1, ENSG00000278905, ALKBH7, CCDC7, TTLL1, ENSG00000224680, LIAT1, TMEM138, SHROOM3, ZNF215, SIM2, P3H3, TNFRSF10B, ENSG00000268595, U47924.2, KLF11, ENSG00000223635, PISD, CHRM1-AS1, TAFA5,
AAGAB, VDAC3, RBM15B, ENSG00000261575, MYDGF, TAX1BP3, PUS7L, ENSG00000111780, RNF220, MROH6, SRSF5, TUSC2, MRPL37, TPD52L1, SP4, AC127024.2, MRPL22, RRP8, IL15RA, ATF6, HSPA1B, DDX53, MARK2, ENSG00000257303, ENSG00000234509,
DPH1, DDX19A-DT, ENSG00000274647, ABCC5, POLM, RPS21-DT, DCST2, PAK5, TSPAN31, KRTAP10-4, CILK1, LOC124900375, KYAT3, RP9P, BCO1, LINC01852, NGRN, NDN, JAK1, AC010761.2, MCM3, TMEM9B, MCFD2, EFTUD2, ATP8A1,
WNK1, SLC71A2, RBSN, AC008753.2, BABAM1, AC091180.5, C19orf38, RBPJL, LOC646548, TMEM131, AC083843.2, ENSG00000270344, DGKZ, SLC30A1, RPAP1, BFSP1, MIR7155, BEX1, CFAP68, VPS26A, ENSG00000254483, AC084018.1, IFI16, FDX2, LINC02236,
FAHD1, SPRED2, DCPH1, MIR4521, HPN, SNRPB, SLC1A1, ENSG00000237980, AP4S1, ATP4A, PRKAB2, LOC105376060, ABLIM3, LOC105377134, ENSG00000186369, SEC14L5, SCX, NUDT16, THAP4, IFI27L2, ITPRIP, HES2, CCNJ, PIF1, TFIP11-DT,
SLC12A4, C3, EEF2, PALM2AKAP2, EPOR, CALML4, FLT3, UTP15, CD2BP2, PIGV, LIAS, BLTP3B, FAM161B, PABPC1, CARD10, MIR1538, MAPK14, SSRP1, CFDP1, ATL1, RBP4, SERPINI1, ENSG00000279410, AC139149.1, DNAJC4,
ARHGEF9, AL645924.1, AC092295.1, RAB22A, SLC25A42, BTD, ACYP2, MAPRE3, PBX3, AC001226.1, NME6, NGEF, RHOBTB1, PRKX, CTBS, STC2, MAST1, SIX5, FANCA, JSRP1, RMP24, IP6K2, KIF11, AKAP9, SNAP29,
ENSG00000237940, ZDHHC11, SNAPIN, ZMPSTE24, KHDRBS3, MOSMO, H4C16, AC122707.1, BEND6, PLTP, HTD2, FZD5, SIPA1, THAP3, SLC22A17, APLF, MAPK8IP3, GLRX2, SLC41A3-AS1, AL499627.1, MIR9-3HG, ZNF551, KASH5, AC051619.8, GPATCH8,
HRH1, RAPH1, ITGA2B, FDFT1, PIK3CD-AS2, HCCS-DT, PIK3C2B, AC114956.1, TMEM259, ZNF721, AC092634.4, NUDT16L1, ARHGEF25, GK5, AC064801.1, HIP1, ERGIC3, AC010336.3, ENSG00000274798, NCK1, LMAN1L, TMOD3, LINC01448, MRPL20-AS1, GJC3,
CDK5R2, GTPBP1, MSN, PRKAA2, LIMK2P1, UNKL-AS1, AC022113.1, ZNF880, LNCATV, LATS1, DDX55, CDPF1, LRRC8C-DT, DNAL1, SOX9-AS1, SLC25A32, DROSHA, METTL16, TYSND1, ATP6V0D1-DT, CAPN12, TBX6, CCDC171, SEPTIN5, CCNYL7,
GIHCG, ADO, PIERCE2, SLC27A6, WDR47, NOL4L, NSD1, CEP350, NINL, CYTH2, RNF115, ABCC11, PCNX4-DT, ZNF397, AC027088.1, TAGAP-AS1, HMGXB4, MKLN1, ST3GAL2, SMAP2, NALF1, DSN1, MYO16, NCOA5, CAV1,
TATDN1, ARHGAP27, ENSG00000258793, TMED4, PDLIM7, CHST7, ENSG00000217786, COPB2-DT, ENSG00000230910, PLEKHF1, RPL37A, ZNF385B, ENSG00000272762, ZFTRAF1, USP45, SLX4, RPL8, KATNAL2, MAPK11, HS3ST5, ARF4, CAMK1D, TMEM164, MLLT11, RNF180,
FIGN, PPP2CB, JRKL, CMPK2, C8orf82, SNORD1C, AL353803.4, UBE4B, ZNF268, PIK3CA-DT, PSMF1, PHYHIP, PPIE, AC000035.1, PKP3, MSL1, CCN1, HTATIP2, PGM1, PAFAH1B1, CCDC93, SYT6, ZNF282, LMNB2, FOXJ3,
NAP1L6P, CHD1, PHYKPL, ELP5, CFL1P1, TARS3, HNRNPDL, AL157400.5, UBXN4, CCDC124, TAFAZZIN, S1PR5, SLC35H1, AC027644.3, ATAD1, UBAC2-AS1, KIFAP3, PYGL, LIG4, ENSG00000236021, COPS9, AC015795.1, MTA1-DT, TMEM216, ENSG00000279114,
GRAMD4, CBX3P2, ZNF222, CLPX, GABRQ, STMND1, CDK11B, RNF183, ZFAND2A, ENSG00000197099, ANTXR2, TMEM45A, AKAP12, DNAAF8, HCFC1, ENSG00000213560, CCDC32, PGAM1, RPS6, DEPDC7, CRAT, RNF166, STARD8, CEACAM21, HSD17B8,
METTL3, RNA5SP324, POLG-DT, MIR6821, BEX2, DPY19L3-DT, CADM1, SUPT4H1, CAMTA1, ENSG00000274396, HIPK1-AS1, WAS, FGF12-AS2, DDX39B-AS1, HNRNPH1, POLRMT, SULT1A1, SNAI3, ANAPC2, ESD, KIF9, CAMK2G, TMEM201, SLC38A6, ESR1,
TRAF7, ENSG00000266950, CTSZ, PET100, ENSG00000213904, NOD1, ENSG00000283352, C6orf132, SCARF2, EIF2AK4, ZNF212, MT-TT, CCNK, STKLD1, C1orf174, APP, ENSG00000246323, RADIL, GARRE1, POLR1C, AC096649.1, CLPP, COX18, HNRNPH2, ENSG00000250522,
AQP4, LRATD2, MAT2B, ELOF1, CEP83, AL033384.1, ANKFY1, CDCA2, TNNT3, CTNNA1, SLC43A1, FAM53B, MIR4482, ZFYVE21, ENSG00000227110, SLC25A3, CBR4, ACHE, AP003068.1, POLR1B, C16orf95-DT, GSR, ATRNL1, ARRDC1, RAB20,
ENSG00000252211, ENO1-AS1, ABR, KIAA1958, PSMC1, CCSAP, AC087289.2, ENSG00000272250, PLEKHM1, BEST3, AGR2, SLC13A3, EIF5B, NCAPD2, LINC01703, ZXDC, MBD3, IQCN, MAD2L2, CDKL5, ENSG00000279901, PID1, RNF5, GYS1, NCOA7,
DYRK3, HES6, RCN3, TCEAL4, ENSG00000273269, FNBP4, CYB561, PELP1, INA, FOXK1, LOC101929270, SNHG28, AL606970.2, ZFP30, OLIG1, ENSG00000279283, CIRBP, SLC33A2, EGR4, GLO1, ENSG00000237054, LINC00605, DDX19A, KDM1A, CASS4,
ZNF302, ZMYND19, TEAD3, PARP3, CDC7, SOX12, ENSG00000267699, LIMD2, EPHB4, SMIM7, TBC1D22B, TRMT44, RAB26, TMEM86A, AP2S1, NSUN4, SERTAD2, NKAPD1, GIN1, RAB6D, HOXB-AS3, EVI5, GATAD2B, LANCL2, SLF1,
SNX31, PRKCA, STAMBP, ENSG00000234629, PORCN, ZBTB9, SELENON, NUP107, AC004803.1, POM121, LIPT2, PDE4D, BIRC6, TNKS2-DT, GALE, MAP2K5-DT, LTO1, MBP, RNASEH2A, NOLC1, ARHGEF28, NOB1, AC087623.2, GPRC5A, LOC124902280,
LINC03009, PLEKHH2, PROM1, CT66, ARIH1, F2RL3, LAT2, SMG6, MRFAP1L2, ENSG00000273908, SLC27A1, AC100835.1, PLCXD3, FAM181B, EHBP1, BCL11A, COQ7-DT, KXD1, ZBTB40, ENSG00000269533, SERPINE2, DNAI1, MVD, FOXH1, ENSG00000270149,
ENSG00000253618, ENSG00000273341, CORO7-PAM16, AC245052.1, DLST, CHPT1, BROX, ENSG00000271938, QTMAN, CAMK2N2, CEMIP2, C22orf46P, LOC124903852, SERTAD1, RNH1, ENSG00000283580, BLOC1S2, ATF4, LENG9, CELSR3, KCNS3, FBLN2, RYR3, MRTO4, FTSJ1,
BLVRA, FBXL14, ENSG00000257129, FHIP1A, ZNF674, ZNF891, PTPRM, GLUD1, LINC01876, MRPL44, ENSG00000206417, ZDHHC8, MAP2K6, DNAH2, RNA5SP21, DRC3, CWC15, UGGT1, RNF103, ZNF503-AS2, ADAMTS19, CMC1, ZDHHC6, RAB4A-AS1, COPS8-DT,
PALD1, TNS2-AS1, AL049597.2, VSIR, DNAH9, NSD3, LINC01159, UNC13B, CLDN14, GPSM3, ATF5, PIGP, TUBA3C, NFYA, OTUD7B, BMPR2, TBX21, FBXL19, BBLN, ZEB2, RNF24, ANKRD9, COL18A1-AS2, MRPL54, RNF187,
EFHC1, INKA1, LOC100507250, CLINT1, FIGNL1, ENSG00000236773, CACNG2, ARFGAP1, ENSG00000237004, TMEM63B, HR, ENSG00000240524, KCNS2, HSPB9, NDUFA12, LOC100421658, CIMIP2C, RNFT1, SIRPA, EML6, MEGF9, AC245140.2, ALDH1L1, ENSG00000271680, MRPS30,
KLRG2, USP35, SOCS5, ENSG00000227634, APBB2, RAB11FIP2, ZNF420, PCDHGB5, ENSG00000229715, FBXO44, YKT6, TMEM59L, ESS2, RTCA, IFT20, PARD3, ORMDL2, TBC1D17, GPR78, CCT8, BMAL1, EFNB1, VKORC1, AC079610.1, ENSG00000261071,
ATP5F1A, DGCR5-1, IPO13, ATP6V0B, ARHGEF2-AS2, PRKCB, GNAI3, ENSG00000248925, ENSG00000224358, BACE1, MGLL, KDM5D, TMCO4, NPHP3-ACAD11, CEP89, PMS2P3, GEMIN5, RAPGEFL1, B4GALT6, HNF1B, TMEM61, NUCB1-AS1, PRR15, ACAP2, ENSG00000248101,
CCT3, TMCC1-DT, TEF, NR1D2, HGFAC, BCL6B, TUBA4A, ZC4H2, ZFP41, AL359182.1, ZFP3-DT, MSTN, ABCB10, ENSG00000258539, GBX2-AS1, EFEMP2, ADGB-DT, AKR1A1, ENSG00000233780, DDHD1-DT, LOC105370645, XKR7, MEF2C-AS2, ENSG00000259692, FKBP1B,
TRIM7, UBIAD1, CLYBL, SMAD5, ENSG00000271119, LINC00612, GTF3C3, LOC105371597, NFE2, SNORD2, CEP70, SVIP, FBXO30, PPP1R27, KLC4, URB1, HELZ2, ENSG00000257921, ENSG00000258728, ENSG00000196605, NUDT19, GBGT1, DNAJC5, SLC2A1, INSYN2A,
SLC39A6, ANKRD50, RIOK3, GINS1, ENSG00000242162, LSM14A, PAQR8, HSD17B10, NPAT, AC019254.1, UCP2, RBBP7, ENSG00000253882, PDGFC, TBC1D1, ENSG00000260352, RNASEH1-DT, ESPN, LIPG, ENSG00000279660, EEF1A1, OGA, GORASP2, FUS, CCDC9B,
KLHL22, AC073263.1, POLR3GL, MMP7, SACK1B, WBP1, ENSG00000197536, DCUN1D1, TFDP1, ENSG00000271109, ENSG00000180385, TM9SF3, ENSG00000266648, URB2, LINC02266, HELQ, DHX34, ENSG00000266050, ENSG00000267022, GTPBP6, PLXNA1, SREK1IP1, CCND1, GMDS-DT, LOC101929408,
YES1, TIMMDC1, CHTF8, ENSG00000214145, KPNA5, ROCK2, PYGM, ZBTB43, RPL36A-HNRNPH2, ENSG00000255439, LAPTM4B, SLC38A2, FAM89B, ATL3, RSPO3, SMCR8, GRIA2, LYPD1, NPTX2, CDH24, SUMO3, VTA1, KLHDC4, EEF1A1P45, CCDC85A,
TNFRSF1B, ENSG00000233021, ENSG00000279605, STX12, PELI3, AL359878.1, ENSG00000120341, ENSG00000235910, GATA6-AS1, VPS13D, FKBP10, ZNF438, TMEM198B, SORBS2, ACIN1, PSD4, LOC107985532, PIEZO2, CPSF7, KCNC4-DT, H2BC15, STK36, CXCL16, URM1, GCDH,
SMPD3, ADAMTS10, SLC1A5, MTCP1, ENSG00000280890, CHD3, SNORD26, PDZD7, DAPK3, LIMA1, MAGEA4-AS1, RTKN2, ZSCAN23, POMGNT1, FOSL1, TSPYL2, TMEM214, TADA1, ZNF383, STUB1-DT, CNBD2, ENSG00000257379, FITM2, APOBEC3F, SYCN,
H4C1, CCT6A, RASA3, LONP1, ENSG00000261420, BORA, TRAPPC9, PPM1M, PKP2, UAP1, CFAP36, SLC6A7, CITED2, DOK3, SDC4, CHAF1A, ENSG00000214669, MIR1250, LINC02757, CAMK1, STX1B, PNPLA2, ATG9B, DPP10-AS1, CNTD1,
USP44, FIS1, NUFIP1, RASGRP1, ENSG00000259425, DNTTIP1, RANBP1, NAP1L4, KAT14, ADGRF3, ZBTB37, CCNE2, NCBP2AS2, AC239800.2, C3orf70, FHL1, ASIC1, TREX2, SCUBE1, RNF34, ZNF346, TRPM3, LINC01844, MRPS26, MNMIP1,
AC127002.2, ENSG00000272086, PHF20, RMDN1, LINC02633, OSGIN2, ANKRD42-DT, ENSG00000257355, SNAI3-AS1, OTUD5, DNAJB1, CYBC1, SMC3, AC006947.1, RPS27A, ENSG00000126861, MAP3K13, ACVR1B, TMEM245, IGLVI-70, LINC01843, C3orf62, ZCCHC2, RSL1D1, ENSG00000258230,
BX284668.6, AC022916.1, LACTB2-AS1, PSME2, NAE1, AC010271.2, MIR3188, ARHGAP42, CCS, PSMB6, LINC02609, TBC1D8-AS1, DMC1, RHPN1, ENSG00000267001, BMERB1, MTCL2, RAB30-DT, WAPL-DT, ATP8B1, DNAH14, NDUFB3, SNX15, FHIP1B, NDUFA13,
SCAF8, AC092652.2, AC078802.1, SECISBP2L, KCNF1, PTPN2, KAT6B, UGT1A10, ENSG00000212978, LOC101928295, GNPDA2, DUSP6, ERG28, RTL10, KRABD3, GON7, LSM2, NOP53, ENSG00000233437, TAF1A-AS1, ENSG00000234695, LINC03143, LINC02739, TMEM171, BID,
SNRPN, PCOLCE, AL662884.1, DLL1, ZNF316, WDR5, UBFD1, TMEM186, SCYL3, TEDC2, SPRY2, SEMA4B, TMEM238, ENSG00000279140, ZNF778-DT, PAG1, FMR1, ACTR1B, ENSG00000231711, NTRK1, PHKA1, FAM86KP, GRM4, NR3C2, SLC27A4,
AMOTL2, MIR5093, RESF1, ANKRD17-DT, PAK2, MIR4512, STOML2, TOP1MT, AC133485.3, ZNF706, GIT2, MLST8, MEF2A, ALDH4A1, AL360012.1, ZNF277, PHRF1, DNAJA1, ANK3, ENSG00000262879, OBI1, NUTM2A-AS1, LINC02265, SMTN, SUPV3L1,
HLA-DMA, ENSG00000220483, RHBDL1, LOC400622, UBE2N, AL138831.1, RIPK2, ZBTB24, TBC1D2, CHMP2B, INPPL1, TMEM41B, AP005264.4, AC244453.1, PIK3R5, RAP2C-AS1, DNMT3A, MBNL3, ENSG00000279886, HSD17B12, RPAIN, SOD1, PRSS22, TEX101, VPS54,
BOLA3, PANK3, ENSG00000274915, B4GALNT1, ZNF606-AS1, ENTREP1, MT1P3, AGO2, GRHL2-DT, NAA38, DLX2, CCDC92, FANCI, AC127496.5, SLC12A2, ISL1, PLBD1-AS1, SUCLA2-AS1, DAG1, AC017083.1, CENPB, GOLGA4, KHSRP, ENSG00000260347, KRAS,
ENSG00000270419, CMTR2, XPC, ZC3HAV1, ENSG00000229970, SMG1P3, CALY, ARHGAP10, ENSG00000227543, DLX1, DYNLT5, MBIP, SAC3D1, KLF6, NUDT10, TRIM61, ENSG00000224988, DIS3L2, DEGS1, CTPS2, FAF2, RNF224, BDH1, TNFSF13, LINC01359,
UQCC1, DNAL4, AATF, LOC105370532, ZDHHC1, HLA-DRB6, LHX1-DT, UBXN2B, AC009511.2, INO80B-WBP1, AC073896.4, WDR31, POLR2J, CFAP97, PPARGC1B, HEY2-AS1, NQO2, TP53, ENSG00000186493, TP53I13, TOP3A, C11orf91, FGF17, TMEM109-DT, SAT1,
PIP4K2B, RNASEL, JCAD, CWH43, ZSCAN20, SMCHD1, AC245519.2, AC026462.4, PAM, NORAD, LPGAT1, SEMA3C, BRD2, CA7, PHB1, LOC107984948, FAM86MP, ENSG00000237637, PMS2P4, CMTM8, PORCN-DT, CELSR1, LINC01962, KDF1, RC3H2,
PPM1D, RRM2, EIF5, RAB37, DLK1, ANAPC11, AL590787.1, RXYLT1, AL049796.1, RPL36, PYM1, RPL13, MRPS31, INTS1, STK4, MKI67, AL662844.4, RAG1, HERC2P9, TREX1, SMC2, ENSG00000265313, FOXK2, MAP3K9-DT, NFATC4,
ERCC5, MAPK12, LINC01264, CSF3R, CDC34, AC084809.1, PRUNE1, TMEM144, ETV2, ECE2, GCA, SYCE1, IL1RN, ZNF543, PRDX3, ATL2, ZNF675, ZFAND4, ENSG00000224505, ENSG00000256633, LOXL1-AS1, NHSL3, FBXW11, DUSP10, LINC03008,
POU2F2, UHRF2, RFX1, LINC00221, LRRC58, STK24, IRAK1, LINC00336, CHMP4C, ENSG00000265690, BRIX1, GPAA1, CTDSP2, AC099786.1, APOL2, SCARA5, NAMPT, LINC02643, SPATA4, CCDC117, ANXA2R, GLRA3, CSGALNACT2, ARMH1, RDM1P5,
DNAJC28, ENSG00000261202, ARHGEF19, HERC2P3, MIR4530, LGALS8, MSH3, GLMP, AP001432.1, MANEA, CHIC2, ENSG00000269859, ENTPD3-AS1, VTI1A, PARD3B, PHC2, LOC105376805, ZNF513, TIPARP, PPARA, ENSG00000254973, AC006511.4, ELK1, EVC2, MED28-DT,
VPS13B-DT, ENSG00000269388, ENSG00000253120, AL117332.1, H2AZ2-DT, OCLN, ENSG00000260899, RNA5S17, RNA5SP96, SDC2, SIRAL1, ADAT2, SNHG3, TNFRSF10A-DT, FENDRR, ENSG00000242440, CSRNP1, SYNC, HSPD1, SIKE1, EXOC6B, SNORD55, INTS6-AS1, ENSG00000215464, SFXN1,
RASGRP4, H2AX, ANXA3, ENSG00000279879, ZNF579, MRFAP1, C1orf220, ACTR3, ENSG00000260411, ZHX2, COPS4, AZI2, PRKAR2A, CNPY4, KCNN1, Z94721.1, DERL1, ENSG00000267432, SLC17A5, TBC1D14, ACOXL, ESCO2, AC016526.4, ANKLE2, ENSG00000268186,
ACTN4, ENSG00000233528, FIRRE, MIR4716, AL080276.2, DZIP1, LETM1, SRGAP3, RTL6, GNA15, TOE1, AC131212.1, PAMR1, ENSG00000272752, PRPF19, ZBTB39, ZZZ3, PAFAH1B2, FAM66B, ZNF718, ASCC3, ENPP3, ENSG00000279539, SPIDR, GRIK5,
VAMP3, TRMT2A, GUSBP2, DIAPH3, SNORD118, ENSG00000272679, LATS2, LINC01376, ESRRA, CCND2, MRPL34, SRSF6, MRPS11, FAR2P3, FABP5, NFE2L1-DT, MIR181A2HG, LDHC, ENSG00000260565, SHC1, TMC8, KARS1P2, TTC9, TRAM1, LRFN4,
AC097639.1, ENOPH1, LINC01750, FOCAD-AS1, TOR1AIP1, AL449266.1, ABHD2, ZNF66, DHX16, ENSG00000273004, PLEKHG3, URGCP, ENSG00000247735, ACADL, TPD52, Z93241.1, ENSG00000272273, RNF6, PARD6G, UBR5, CHRNA7, EFCAB9, UBE2G1, SNUPN, ARHGAP24,
AC090115.1, CSGALNACT1, ENSG00000226747, CHTF18, MORN1, MAST3, CHRNB4, EOLA1-DT, ENSG00000234494, AC245014.3, AP001972.2, AC009133.4, ABHD12, RPN1, TUBGCP6, ENSG00000281039, STAG3, PARP16, MIR3153, ZMYND15, ATP6V0C, LOC100289230, TRAPPC5, XNDC1N, POLR2J4,
XAGE5, ENSG00000225675, STOML1, ENSG00000226007, MTMR11, FAM117B, DLGAP2, AC105137.2, MYOD1, ENSG00000203441, LINC02579, ZKSCAN4, LRRK2, EXD3, MATR3, DCUN1D3, CLN5, FAM111A-DT, SIK3, ETFB, PCBP3, CTTN, GLB1, TMEM72-AS1, PINX1,
TMEM160, ZAR1, LEF1, ASTN2, ENSG00000236519, BCS1L, PRSS3, LRRC28, AL445430.2, ENSG00000277460, M6PR, AGAP3, TSKU, TLN2, ZNF586, AC115618.1, HINT1, AEN, ENSG00000282278, NKAP, PAX5, RBMX2, RHPN1-AS1, TPMT, CD37,
MOGAT3, WSCD1, CABLES1, ACTG1, ARRDC3, KDSR, ENSG00000188223, DTX4, AL160411.1, PPP1R14A, ESRRG, EIF2AK2, ENSG00000230337, ZNF567, LINC00189, VARS1, SLC22A23, USP43, HMCN2, TUBB6, AC018926.2, VPS26B, NDUFS2, TMPPE, ZKSCAN3,
BAK1, RAB2A, GNG3, PPP1R12C, GLTC1, DMKN, ENSG00000235214, ENDOD1, HERC1, CES2, IFITM10, LRPPRC, CXorf38, IDH2, SSR4, ENSG00000255121, SCAP, ENSG00000204860, LINC01356, Z95114.4, ZNF133, AC074212.1, AF129075.2, NMD3, CBLL1,
RABGGTB, ENSG00000248275, TUFT1, SCN4B, PGD, TMED1, TRIM60, CCNI, VPS37B, ENSG00000279744, EPHA2, COQ2, ZNF334, FZR1, TSHZ1, PIN4, LINC01098, LRWD1, GCFC2, ODF2, RSL24D1, AC009686.1, PKNOX1, RPPH1, DDX21,
AC008897.2, QKI, PTTG1, IFIH1, MIR6790, ENPP4, CZIB, MIR3143, CASC3, AC005618.1, RNU2-63P, SP5, RUNDC3A, GABRE, LINC02212, ENTPD4, CAMSAP2, PTS, HACE1, HDAC10, ENSG00000233529, ENSG00000105793, PLAGL1, L3MBTL2, ZFAND2A-DT,
POLH, DNASE1L2, FSCN1, TCEA2, ZNF410, RLN1, KIAA0513, AC007375.3, ENSG00000105889, FGFR3, CTNS, CYP20A1, ZNF41, COQ10B, CDH12, STK33, PACS2, C11orf58, FAM161A, BEAN1, TLNRD1, AC116351.2, ENSG00000252852, CD36, FAM86B1,
ENSG00000256594, ENSG00000234076, ENSG00000250740, CFAP70, HDHD2, FLJ30679, MIR4726, ANKRD20A5P, COBLL1, USF2, DENND5A, RFC3, GGH, SNORA21, SPRYD7, ENSG00000259424, GPX4, ENSG00000231770, NOP2, TRIM56, PRELID3A, BAMBI, ENSG00000251537, NPAS1, EMSY,
H1-4, ENSG00000246889, ENSG00000244239, NSDHL, FILIP1L, CHORDC1, FAM9C, U2SURP, PRKAR1B-AS1, PON2, AL031848.1, TMEM30A-DT, AC007656.2, HIPK3, FLVCR1, SP9, AP006621.1, ENSG00000267314, PACS1, ENSG00000261717, LRIG3-DT, ASL, PIN1, AC004471.1, PAICS,
LUC7L2, TMSB15A, VPS51, CASP8, LCE3A, MIR4307HG, PNPLA5, LRIG2-DT, HGH1, CLDN4, SNHG15, CDH11, RAD52, NRSN2-AS1, SPEG, ZNF384, AF067845.5, SP2, ENSG00000231920, ENSG00000274259, NDUFB2-AS1, SKP2, NIPA2, MYO19, FAM120A,
ATF3, TAX1BP1-AS1, ENSG00000259434, CUL4B, NSMAF, CCNF, SIX1, CELF3, MOB4, LOC124900188, PLXNA2, YBX1, ENSG00000223749, TBC1D12, HNRNPUL2, SNX9, TRAPPC2, SMC4, TALDO1, RNVU1-34, DPH5-DT, DEUP1, BAIAP2-DT, LINC02288, APEH,
LYSMD1, ENSG00000237786, FRAT1, ZNF433-AS1, CD320, EXOSC4, SNX10, CCNE1, GABPB2, RNF121, CLSPN, GPR42, CMTM3, ENSG00000237398, STK3, PTPRK, FNTB, PAGE2, GPCPD1, GLB1L2, GPR155, AFF4-DT, BATF2, SCNN1G, TWF2-DT,
COMMD8, CCDC14, NFYC, KHNYN, CDK19, INTS11, TPD52L2, GJD4-AS1, SMARCAL1, CD109-AS1, CNTN1, YAE1, FHOD3, RPL39, HSPA14, PTPN20, RPL6, ZNF791, ZZEF1, ZCRB1, FAM24B, ITPR2, CHAC2, CDK5R1, WWP1,
TRMT1L, C8G, LGMN, PIK3IP1, MYOZ3, CREB3L2, ENSG00000277694, SMAD3-AS1, MIR4713HG, MYBBP1A, NEO1, IRS1, IMPDH1, ENSG00000275121, AP2A1, CENATAC, CHMP1A, AC021491.1, NAGA, MTR, AC007834.1, ENSG00000255790, ENSG00000260924, HILPDA, RN7SL774P,
COPA, FAM131B-AS2, SV2B, MTCH2, CPSF1, TSSK6, DAB1, WWC2, CU104787.1, RRM1, CWF19L1, AL035701.1, ZNF236, IDS, FHL2, GPAT3, AL512604.3, HS2ST1, S100A1, ZFAND1, APRT, PMVK, ENSG00000260342, PPIA, BRPF3,
AIMP1, LRRC75B, ZNF25, CLIP2, ARMH4, REEP1, ENSG00000218672, DOCK1, FTX, H2AC7, CBARP, SNX11, KCNQ1, GOLIM4, AC128687.2, UBE4A, U2AF1L4, INTS6, RASSF1-AS1, MED6, EBF1, MYC, TSPAN5, PLA2G4C, AC022915.3,
DHTKD1, OFD1, DPYD, PHF20L1, CKAP5, DDA1, ITGA4, ATP5PO, ENSG00000269307, CEP78, LRRC36, RSAD1, EDEM2, MIR6860, ASAP3, AC079834.2, LOC124903667, MAZ, SLC35F3, ENSG00000254692, NAALADL2, SFTPC, AL359711.2, NDUFA7, LINC00680,
HEMK2, WNT16, COMMD1, POLR2C, ENSG00000259316, WDR18, FZD6, DUBR, IMP3, GOLGA3, HEXA, ZNF697, ENSG00000250938, RAB5B, ENSG00000244036, MIR4659B, FAM91A1, CHEK2, ZNF514, NTMT1, PRMT2, SRXN1, TMEM161B, SEPTIN2, ZNF738

Factor: NRF1 (nuclear respiratory factor 1)
